# etodolac

Organism: Homo sapiens
Source: Harmonizome dataset GeneRIF Biological Term Annotations
Set type: biological term
Association: gene-biological term associations from literature-supported statements describing functions of genes
Measurement: association by literature curation

A monocarboxylic acid that is acetic acid in which one of the methyl hydrogens is substituted by a 1,8-diethyl-1,3,4,9-tetrahydropyrano[3,4-b]indol-1-yl moiety. A preferential inhibitor of cyclo-oxygenase 2 and non-steroidal anti-inflammatory, it is used for the treatment of rheumatoid arthritis and osteoarthritis, and for the alleviation of postoperative pain. Administered as the racemate, only the (S)-enantiomer is active. (Chemical Entities of Biological Interest Ontology, CHEBI_4909)

Genes (2):
UGT1A9, PTGS2
